Transcription factor: NKX2-2 (NK2 homeobox 2)
Species: Homo sapiens
Database: ChEA3 tissue library, urinary
Content: genes co-expressed with the factor in samples of this tissue

Co-expressed genes (300):
GSC RP13-16H11.9 C1QL2 GRP AC073135.3 RP13-77O11.8 SSX15P FRG2FP OR4E2 NEUROD6 PRAC1 KRT40 RP11-552J9.11 SPPL2C LMX1A RP11-552J9.9 PCDH8 SLC18A3 KCNK18 VAX1 PAX7 LOXHD1 ADGRA1 OR4E1 ARX
TMEM114 AMER2 UGT3A2 ADRA1D ADARB2 STMN4 SPHKAP FRG2C SHISA7 SOX1 TPTE2 GSTM3P1 SERTM1 CTC-327F10.1 NEU4 CYP26B1 FFAR3 KRTAP4-11 TMEM215 MLC1 EGR4 DRD2 SSX19P TRMT9B ACTN2
STEAP1 DKK2 GOT1L1 RP13-34L8.7 SSX6P JAKMIP2 RP11-728L1.1 KRTAP10-6 ANKRD18DP ARPP21 AIFM1P1 PGLYRP2 LINGO1 RP11-552J9.12 ISM2 GABRD SHANK1 REEP1 KRTAP10-13P CTB-16J4.1 KRTAP21-1 BDP1 CHAT NR0B1 RP11-38O23.7
BRINP2 SCN1A SYN1 DLG2 RP11-344N17.12 NKX6-1 RP11-552J9.1 MYOM2 KRTAP10-8 NSUN6 ALX4 RP11-159H10.1 RP11-369K16.1 KB-288A10.19 SLCO5A1 AKAP7 GPR142 GAL3ST2 SSX8P XG PCDHB3 KDSR IGHV3-71 CTD-2197M16.1 LIPI
KSR1 RP11-185O21.1 PRKCB MARK2P11 PCDHA3 GPR42 TRAV1-2 TSPY20P VN1R96P HAP1 KMO NPW OR7E156P SEPTIN5 TRAPPC2P7 ENPP1 RP11-157B13.13 RP11-157B13.3 XAGE1B SCG2 CSPG5 ADGRG2 SYT4 XAGE1A PCDHB16
STEAP2 ARC SSX9P LONRF1 TCERG1L CCDC171 WDR70 GDAP1 PCDHA2 CLVS2 RP11-552E4.3 CRHR1 NPY CHN2 TAFA5 KRTAP4-12 AP4B1 PCSK2 NRN1 SHTN1 PNMA3 RP11-69M1.1 CDH23 ABRAXAS1 RP11-361A23.1
CALCB AGAP12P TSHZ3 RPL7AP64 IGLV2-5 SSX11P TOX2 PUDPP2 KRTAP10-7 TSPAN8 OLFM2 STEAP3 IGSF21 NDST4 KRTAP12-4 MCF2 ADRB3 GRM2 SSX3 CLEC11A BTBD17 GFRA2 RTP5 GP1BB AC073135.2
SLC24A3 JPH1 MUPP LMO2 TSPEAR RCN3 KRTAP10-10 TENT5A RPS3AP35 RP11-344N17.15 TRAV6 MAPT FAM238B ARHGEF6 DPF3 GYG2 ITM2A RP11-13A1.2 STRCP1 ZNF276 FRMPD2B CDRT15P5 U82670.9 SEZ6L HOXD13
RP11-949J7.8 FOXI3 IGLON5 CCER2 PCDH17 DAB1 TMPRSS9 TBC1D15 LMLN SLC35F3 KRTAP12-2 ECE2 CGREF1 LRRC4C RIPOR3 SLITRK1 SEC31B PCDHA8 TMEM59L CARMIL3 MTND2P20 DOC2GP CRISPLD1 USP9YP2 PCDHGB2
PHAX MACROH2A2 GRM8 OSGEP NCKAP1L CLEC4F TPTE2P1 NPAS4 CACNA1B KRTAP10-5 OR7E104P KRTAP4-8 VDAC1P9 HELQ SLC16A11 RCOR1 EVX2 APBB3 STARD13 HOXC11 PCDHGA12 C22orf15 MMP17 CCK POU3F2
WSB1 KRTAP4-7 ERFE KRTAP10-11 ASGR1 CTC-523E23.10 PCDHB4 ZNF177 OR2L5 KCNAB3 ANKRD26P3 KRTAP10-12 BCL11B SNX3P1X KRTAP10-3 PAX3 ARHGAP17 ADAMTS10 NPY1R ZC3H13 TRAV3 GLG1 SFTPA3P DNAJC12 UNC5A
FAM90A20 CH17-64J14.4 RP11-5A19.5 TSPYL2 DUX4L46 CPB2 GRIK3 OR10G1P AC104073.1 TLE2 FNBP1 BRSK2 PLPP6 RP11-342F17.1 ADRB1 HMCN1 RP11-82O2.2 PAX1 ASIC2 RBM11 FCGRT CEACAM21 MGAT5B ZNF182 USP32P1
